SRGAP2
Homo sapiens, miEAA, miRTarBase mature

microRNAs (50):
- hsa-miR-1226-5p
- hsa-miR-1228-3p
- hsa-miR-125a-5p
- hsa-miR-1277-5p
- hsa-miR-1298-3p
- hsa-miR-186-5p
- hsa-miR-190a-3p
- hsa-miR-191-5p
- hsa-miR-204-3p
- hsa-miR-214-3p
- hsa-miR-218-1-3p
- hsa-miR-29a-3p
- hsa-miR-3192-5p
- hsa-miR-3194-5p
- hsa-miR-323b-5p
- hsa-miR-329-3p
- hsa-miR-362-3p
- hsa-miR-3662
- hsa-miR-3941
- hsa-miR-410-5p
- hsa-miR-4314
- hsa-miR-4646-5p
- hsa-miR-4661-3p
- hsa-miR-4662a-5p
- hsa-miR-4691-3p
- hsa-miR-4778-3p
- hsa-miR-4789-5p
- hsa-miR-494-5p
- hsa-miR-5011-5p
- hsa-miR-511-3p
- hsa-miR-526b-5p
- hsa-miR-5580-3p
- hsa-miR-574-5p
- hsa-miR-603
- hsa-miR-619-5p
- hsa-miR-6506-5p
- hsa-miR-6512-3p
- hsa-miR-6720-5p
- hsa-miR-6734-5p
- hsa-miR-6755-5p
- hsa-miR-6804-5p
- hsa-miR-6807-5p
- hsa-miR-6834-5p
- hsa-miR-6849-3p
- hsa-miR-6858-3p
- hsa-miR-6867-5p
- hsa-miR-7-5p
- hsa-miR-758-5p
- hsa-miR-8485
- hsa-miR-98-5p
